allodynia
Mus musculus (genes given as human orthologs), Harmonizome dataset MPO Gene-Phenotype Associations

Pain due to a stimulus that does not normally provoke pain. (Human Phenotype Ontology, HP_0012533)

Link: http://www.informatics.jax.org/searches/Phat.cgi?id=MP:0003177
Set type: phenotype
Association: gene-phenotype associations from phenotyping studies of knockout mice
Measurement: association by various assays depending on phenotype

Genes (10):
NIPSNAP1 LEP DLG4 NOS2 ADORA1 ACP3 PTGS1 S100B GRIN2A PTGS2
